Organism: Homo sapiens
Source: Harmonizome dataset HMDB Metabolites of Enzymes
Set type: metabolite
Association: protein-metabolite associations by manual literature curation
Measurement: association by literature curation

Genes (34):
APOA1, APOA4, APOA5, APOB, APOC3, APOE, CD36, CEL, CES1, CETP, CPT1A, CPT1B, CPT2, DGAT1, DGAT2, LIPA, LIPC, LIPE, LIPF, LIPG, LPL, MGLL, MOGAT1, MOGAT2, MOGAT3,
MTTP, P4HB, PLB1, PNLIP, PNLIPRP1, PNLIPRP2, PNPLA3, PNPLA4, SLC27A1

Gene list: TG(14:1(9Z)/18:4(6Z,9Z,12Z,15Z)/22:6(4Z,7Z,10Z,13Z,16Z,19Z))
Link: http://www.hmdb.ca/metabolites/HMDB48297
